Gene set: TG(18:3(9Z,12Z,15Z)/16:0/22:5(7Z,10Z,13Z,16Z,19Z))
Species: Homo sapiens
Database: Harmonizome dataset HMDB Metabolites of Enzymes
Link: http://www.hmdb.ca/metabolites/HMDB55166
Set type: metabolite
Association: protein-metabolite associations by manual literature curation
Measurement: association by literature curation

Genes (34):
APOA1 APOA4 APOA5 APOB APOC3 APOE CD36 CEL CES1 CETP CPT1A CPT1B CPT2 DGAT1 DGAT2 LIPA LIPC LIPE LIPF LIPG LPL MGLL MOGAT1 MOGAT2 MOGAT3
MTTP P4HB PLB1 PNLIP PNLIPRP1 PNLIPRP2 PNPLA3 PNPLA4 SLC27A1
